positive regulation of aldosterone biosynthetic process
Sus scrofa, Gene Ontology annotations

Any process that activates or increases the frequency, rate or extent of the chemical reactions and pathways resulting in the formation of aldosterone.

Identifier: GO:0032349
Synonyms: up regulation of aldosterone biosynthetic process; up-regulation of aldosterone biosynthetic process; upregulation of aldosterone biosynthetic process
Parent terms: is a regulation of aldosterone biosynthetic process; is a positive regulation of steroid hormone biosynthetic process; is a positive regulation of alcohol biosynthetic process
Regulates: positively regulates aldosterone biosynthetic process
Aspect: biological process
Evidence codes: IEA electronic annotation

Genes annotated directly (1):
- BMP6 (bone morphogenetic protein 6): involved in, IEA
